Compound: STK620224
Species: Homo sapiens
Database: DSigDB
Evidence: kinase inhibitor profiling, Roche panel

Targets (1):
- CDC7 (cell division cycle 7): Ki 12.5893 nM
